microRNA set: Lymphoma B-Cell
Species: Homo sapiens
Database: miEAA, miRWalk Diseases mature

microRNAs (14):
- hsa-miR-155-5p
- hsa-miR-17-5p
- hsa-miR-29c-3p
- hsa-miR-29a-3p
- hsa-miR-181a-5p
- hsa-miR-153-3p
- hsa-miR-21-5p
- hsa-let-7a-5p
- hsa-miR-9-5p
- hsa-miR-143-3p
- hsa-miR-196b-5p
- hsa-miR-424-5p
- hsa-miR-20a-5p
- hsa-miR-29b-3p
